# GO0007567 parturition

Organism: Mus musculus
Source: miEAA, miRWalk GO mature

microRNAs (2):
mmu-miR-297a-5p, mmu-miR-340-5p
